# sensorineural hearing loss

Organism: Mus musculus
Source: miEAA, MNDR mature

microRNAs (132):
mmu-miR-23a-3p, mmu-miR-296-3p, mmu-miR-345-3p, mmu-miR-141-3p, mmu-miR-874-3p, mmu-miR-674-5p, mmu-miR-669c-5p, mmu-miR-149-5p, mmu-miR-324-5p, mmu-miR-20a-5p, mmu-miR-199b-5p, mmu-miR-322-3p, mmu-miR-200b-3p, mmu-miR-342-5p, mmu-miR-183-5p, mmu-miR-361-5p, mmu-miR-497a-5p, mmu-miR-676-3p, mmu-miR-222-3p, mmu-miR-199a-5p, mmu-miR-423-3p, mmu-miR-455-5p, mmu-miR-181a-5p, mmu-miR-467d-3p, mmu-miR-501-3p,
mmu-miR-130b-3p, mmu-miR-574-5p, mmu-miR-151-5p, mmu-miR-184-3p, mmu-miR-146a-5p, mmu-miR-467a-3p, mmu-miR-434-5p, mmu-miR-671-3p, mmu-miR-20b-5p, mmu-miR-674-3p, mmu-miR-28a-3p, mmu-miR-31-3p, mmu-miR-205-5p, mmu-miR-148a-3p, mmu-miR-193b-3p, mmu-miR-298-5p, mmu-miR-96-5p, mmu-miR-342-3p, mmu-miR-34c-5p, mmu-miR-99b-3p, mmu-miR-24-2-5p, mmu-miR-130a-3p, mmu-miR-762, mmu-miR-181d-5p, mmu-miR-29c-3p,
mmu-miR-30d-5p, mmu-miR-455-3p, mmu-miR-203-3p, mmu-miR-17-3p, mmu-miR-326-3p, mmu-miR-497b, mmu-miR-451a, mmu-miR-148b-3p, mmu-miR-181a-1-3p, mmu-miR-770-5p, mmu-miR-351-5p, mmu-miR-711, mmu-miR-181c-5p, mmu-miR-532-5p, mmu-miR-152-3p, mmu-miR-99b-5p, mmu-miR-200a-3p, mmu-miR-92b-3p, mmu-miR-31-5p, mmu-miR-706, mmu-miR-27b-5p, mmu-let-7d-5p, mmu-miR-34a-5p, mmu-miR-17-5p, mmu-miR-183-3p,
mmu-miR-28a-5p, mmu-miR-125b-1-3p, mmu-miR-93-5p, mmu-miR-30c-5p, mmu-miR-16-1-3p, mmu-miR-744-5p, mmu-miR-127-3p, mmu-let-7e-5p, mmu-miR-30b-3p, mmu-miR-92a-3p, mmu-let-7g-5p, mmu-miR-331-3p, mmu-miR-331-5p, mmu-miR-487b-3p, mmu-miR-23b-3p, mmu-miR-532-3p, mmu-miR-1195, mmu-miR-574-3p, mmu-miR-429-3p, mmu-miR-125b-5p, mmu-miR-300-3p, mmu-miR-329-3p, mmu-miR-206-3p, mmu-miR-146b-5p, mmu-miR-200b-5p,
mmu-miR-29a-3p, mmu-miR-491-5p, mmu-miR-200a-5p, mmu-miR-22-3p, mmu-miR-124-3p, mmu-miR-139-3p, mmu-miR-652-3p, mmu-miR-324-3p, mmu-miR-107-3p, mmu-miR-29b-3p, mmu-miR-24-3p, mmu-miR-195a-5p, mmu-miR-140-3p, mmu-miR-301a-3p, mmu-miR-25-3p, mmu-miR-497a-3p, mmu-miR-542-5p, mmu-miR-30b-5p, mmu-miR-140-5p, mmu-miR-182-5p, mmu-miR-345-5p, mmu-miR-106b-3p, mmu-miR-468-3p, mmu-miR-338-3p, mmu-miR-383-5p,
mmu-miR-145a-5p, mmu-miR-100-5p, mmu-miR-409-5p, mmu-miR-93-3p, mmu-miR-22-5p, mmu-miR-200c-3p, mmu-miR-221-3p
